Organism: Homo sapiens
Source: PanelApp Australia gene panels (green: diagnostic grade; amber: borderline; red: low evidence) (part 2 of 5)

Genes on the panel, continued:
- TRMT1 (tRNA methyltransferase 1): green, (biallelic; Intellectual developmental disorder, autosomal recessive 68	MIM#618302) PMID:26308914
- LIAS: green, (biallelic; Hyperglycinemia, lactic acidosis, and seizures, MIM# 614462) PMID:22152680 PMID:24334290
- PLK1: green, (biallelic; Neurodevelopmental disorder, PLK1-related, MONDO:0700092) PMID:33875846
- SCN8A: green, (both monoallelic and biallelic; Epileptic encephalopathy, early infantile, 13, MIM# 614558; dominant and recessive) PMID:31625145 PMID:30842224
- CNKSR2: green, (x-linked; Intellectual developmental disorder, X-linked, syndromic, Houge type, MIM# 301008) PMID:34266427
- GNAQ: green, (monoallelic; Sturge-Weber syndrome, somatic, mosaic 185300) PMID:34124757 PMID:30920161
- JMJD1C: amber, (monoallelic; Intellectual disability (MONDO#0001071), JMJD1C-related) PMID:26181491
- CELF4: green, (monoallelic; Neurodevelopmental disorder, MONDO:0700092, CELF4-related) PMID:40108438
- GLDC: green, (biallelic; Glycine encephalopathy (MIM#605899)) PMID:27604308 PMID:2246863
- PPFIA3: green, (monoallelic; Paul-Chao neurodevelopmental syndrome, MIM# 621122) PMID:38723631
- CLN6: green, (biallelic; Ceroid lipofuscinosis, neuronal, 6, MIM# 601780; Ceroid lipofuscinosis, neuronal, Kufs type, adult onset, MIM# 204300) PMID:11791207 PMID:11727201
- SNAP29: green, (biallelic; Cerebral dysgenesis, neuropathy, ichthyosis, and palmoplantar keratoderma syndrome MIM#609528)
- CLN8: green, (biallelic; Ceroid lipofuscinosis, neuronal, 8, MIM# 600143; Ceroid lipofuscinosis, neuronal, 8, Northern epilepsy variant, MIM# 610003) PMID:10508524 PMID:15024724
- SP9: green, (monoallelic; neurodevelopmental disorder MONDO:0700092, SP9-related)
- UGP2: green, (biallelic; Epileptic encephalopathy; intellectual disability) PMID:31820119
- GATM: amber, (biallelic; Cerebral creatine deficiency syndrome 3, MIM# 612718) PMID:36856349 PMID:12468279
- KAT6A: green, (monoallelic; Arboleda-Tham syndrome MIM#616268)
- TRMT10A: green, (biallelic; Microcephaly, short stature, and impaired glucose metabolism 1, MIM# 616033) PMID:26535115 PMID:4995728
- ACTG1: green, (monoallelic; Baraitser-Winter syndrome 2, MIM#	614583) PMID:22366783 PMID:25052316
- INPP4A: green, (biallelic; Neurodevelopmental disorder with growth impairment, quadriparesis, and poor or absent speech, MIM# 621354)
- TMEM63B: green, (monoallelic; Developmental and epileptic encephalopathy 118, MIM# 621250) PMID:37421948
- NR4A2: green, (monoallelic; Intellectual developmental disorder with language impairment and early-onset DOPA-responsive dystonia-parkinsonism, MIM# 619911) PMID:31428396 PMID:32366965
- MYCBP2: red, (monoallelic; Neurodevelopmental disorder, MONDO:0700092, MYCBP2-related; corpus callosum abnormalities)
- PIGM: green, (biallelic; Glycosylphosphatidylinositol deficiency, MIM#	610293; portal vein thrombosis) PMID:31445883 PMID:16767100
- PEX3: green, (biallelic; Peroxisome biogenesis disorder 10A (Zellweger), MIM# 614882; Peroxisome biogenesis disorder 10B , MIM# 617370) PMID:10942428 PMID:10958759
- QARS1: green, (biallelic; Microcephaly, progressive, seizures, and cerebral and cerebellar atrophy, MIM# 615760) PMID:28620870 PMID:25471517
- MTNAP1: amber, (biallelic; Mitochondrial disease, MONDO:0044970) PMID:41720819
- CHRM1: red, (monoallelic; Neurodevelopmental disorder; intellectual disability) PMID:34212451 PMID:31981491
- RPS6KA3: green, (x-linked; Coffin-Lowry syndrome MIM# 303600; Intellectual disability) PMID:12210291 PMID:6879200
- NDUFS1: amber, (biallelic; Mitochondrial complex I deficiency, MIM#252010)
- ARF1: green, (monoallelic; Periventricular nodular heterotopia 8, MIM# 618185) PMID:28868155 PMID:34353862
- ATP9A: green, (both monoallelic and biallelic; Neurodevelopmental disorder with poor growth and behavioural abnormalities, MIM# 620242) PMID:34379057 PMID:34764295
- TRPM3: green, (monoallelic; Neurodevelopmental disorder with hypotonia, dysmorphic facies, and skeletal anomalies, with or without seizures, MIM# 620224) PMID:31278393
- GATAD2B: amber, (monoallelic; Mental retardation, autosomal dominant 18, OMIM # 615074) PMID:32688057
- MAP2K1: green, (monoallelic; Cardiofaciocutaneous syndrome 3, MIM# 615279) PMID:16439621 PMID:17551924
- OFD1: amber, (x-linked; Orofaciodigital syndrome I (MIM#311200)) PMID:23033313 PMID:31373179
- NRDC: green, (biallelic; Neurodevelopmental disorder, MONDO:0700092, NRDC-related) PMID:41449824 PMID:28017472
- NCKAP1: green, (monoallelic; Neurodevelopmental disorder (MONDO#0700092) , NCKAP1-related) PMID:33157009
- PTCH1: red, (monoallelic; Holoprosencephaly 7, MIM# 610828) PMID:11941477 PMID:17001668
- WWOX: green, (biallelic; Developmental and epileptic encephalopathy 28, MIM# 616211) PMID:24456803 PMID:25411445
- SNF8: green, (biallelic; Developmental and epileptic encephalopathy 115, MIM#620783) PMID:38423010
- GIT1: green, (biallelic; Neurodevelopmental disorder, MONDO:0700092, GIT1-related) PMID:42360756
- PEX13: green, (biallelic; Peroxisome biogenesis disorder 11A (Zellweger)) PMID:19449432 PMID:37962062
- SNORD118: green, (biallelic; Leukoencephalopathy, brain calcifications, and cysts, MIM#614561) PMID:27571260
- BORCS5: green, (biallelic; Neurodegeneration, infantile-onset, with optic atrophy and structural brain abnormalities 2, MIM# 621704) PMID:40385417 PMID:42012897
- OTUD7A: green, (biallelic; Neurodevelopmental disorder with hypotonia and seizures, MIM# 620790) PMID:31997314 PMID:29395075
- PRRT2: green, (both monoallelic and biallelic; PRRT2-associated paroxysmal movement disorder MONDO:0100556) PMID:30501978 PMID:30713971
- ATP5F1A: amber, (monoallelic; Mitochondrial complex V (ATP synthase) deficiency, nuclear type 4A MIM#620358; Combined oxidative phosphorylation deficiency 22 616045) PMID:23599390 PMID:23596069
- RMND1: green, (biallelic; Combined oxidative phosphorylation deficiency 11 MIM#614922) PMID:23022098 PMID:25604853
- STAMBP: green, (biallelic; Microcephaly-capillary malformation syndrome, MIM# 614261; MONDO:0013659) PMID:23542699 PMID:31638258
- SLC7A6OS: red, (biallelic; Epilepsy, progressive myoclonic, 12, MIM# 619191; Progressive myoclonus epilepsy) PMID:33085104
- SEPSECS: green, (biallelic; Pontocerebellar hypoplasia type 2D, MIM# 613811) PMID:20920667 PMID:25044680
- CDK5: green, (biallelic; Lissencephaly 7 with cerebellar hypoplasia 	MIM#616342) PMID:25560765 PMID:40186457
- NCDN: green, (both monoallelic and biallelic; Neurodevelopmental disorder with infantile epileptic spasms (NEDIES), MIM#619373) PMID:33711248
- CEP85L: green, (monoallelic; Lissencephaly, posterior predominant) PMID:32097630
- AMPD2: green, (biallelic; Pontocerebellar hypoplasia, type 9, MIM#615809) PMID:23911318 PMID:27066553
- FAM50A: amber, (x-linked; Mental retardation syndrome, X-linked, Armfield type (MIM #300261)) PMID:32703943
- SCAF4: green, (monoallelic; Fliedner-Zweier syndrome, MIM#620511) PMID:32730804
- SPTAN1: green, (monoallelic; Developmental and epileptic encephalopathy 5, MIM# 613477) PMID:20493457 PMID:22258530
- RAPGEF2: red, (monoallelic; ?Epilepsy, familial adult myoclonic, 7 MIM# 618075) PMID:37021642 PMID:30351492
- MTHFR: green, (biallelic; Homocystinuria due to MTHFR deficiency MIM#236250) PMID:27604308 PMID:7920641
- BCKDHB: green, (biallelic; Maple syrup urine disease, type Ib, MIM# 248600) PMID:34883003 PMID:34556729
- MAP2K4: green, (monoallelic; Neurodevelopmental disorder, MONDO:0700092) PMID:41480045
- SCN3A: green, (monoallelic; Epilepsy, familial focal, with variable foci 4, MIM# 617935; Epileptic encephalopathy, early infantile, 62, MIM# 617938) PMID:32515017
- COQ4: green, (biallelic; Coenzyme Q10 deficiency, primary, 7, MIM# 616276) PMID:25658047 PMID:26185144
- KCNH7: amber, (monoallelic; Epilepsy, MONDO:0005027, KCNH7-related) PMID:39634124
- POMT1: green, (biallelic; Muscular dystrophy-dystroglycanopathy (congenital with brain and eye anomalies), type A, 1, MIM# 236670)
- FAR1: amber, (biallelic; Peroxisomal fatty acyl-CoA reductase 1 disorder, MIM#616154) PMID:25439727
- ZNF536: green, (monoallelic; Neurodevelopmental disorder, MONDO:0700092, ZNF536-related) PMID:42697193
- NDST1: green, (biallelic; Mental retardation, autosomal recessive 46 - MIM#616116) PMID:25125150 PMID:21937992
- RNU2-2 (RNA, U2 small nuclear 2): green, (both monoallelic and biallelic; Developmental and epileptic encephalopathy 119, MIM# 621304) PMID:40210679 PMID:40442284
- AIRIM: green, (biallelic; Neurodevelopmental disorder, MONDO:0700092, C1orf109-related) PMID:40760247
- IARS2: red, (biallelic; Cataracts, growth hormone deficiency, sensory neuropathy, sensorineural hearing loss, and skeletal dysplasia	MIM#616007)
- LSS: green, (biallelic; Alopecia-intellectual disability syndrome 4, MIM#618840) PMID:37157980
- CTSF: green, (biallelic; Ceroid lipofuscinosis, neuronal, 13 (Kufs type) MIM#615362) PMID:25274848
- TWNK (twinkle mtDNA helicase): green, (both monoallelic and biallelic; Mitochondrial DNA depletion syndrome 7 (hepatocerebral type) MIM#271245; Progressive external ophthalmoplegia with mitochondrial DNA deletions, autosomal domina)
- PIGT (phosphatidylinositol glycan anchor biosynthesis class T): green, (biallelic; Multiple congenital anomalies-hypotonia-seizures syndrome 3, MIM# 615398, MONDO:0014165) PMID:30976099 PMID:25943031
- SDHA: amber, (biallelic; Leigh syndrome, MIM#256000)
- SCN1A: green, (both monoallelic and biallelic; Epilepsy, generalized, with febrile seizures plus, type 2 604403; Epileptic encephalopathy, early infantile, 6 (Dravet syndrome) 607208) PMID:30368457 PMID:12754708
- FKTN: green, (biallelic; Muscular dystrophy-dystroglycanopathy MONDO:0018276) PMID:9690476 PMID:19017726
- RNU4-2: green, (both monoallelic and biallelic; Neurodevelopmental disorder with hypotonia, brain anomalies, distinctive facies, and absent language, MIM# 620851) PMID:38991538 PMID:40297424
- SCAMP5: green, (monoallelic; Neurodevelopmental disorder, MONDO:0700092, SCAMP5-related) PMID:31439720 PMID:33390987
- POMK (protein O-mannose kinase): amber, (biallelic; Muscular dystrophy-dystroglycanopathy (congenital with brain and eye anomalies), type A, 12 MIM#615249)
- PGAP3: green, (biallelic; Hyperphosphatasia with mental retardation syndrome 4, MIM# 615716, MONDO:0014318) PMID:24439110 PMID:29620724
- TRAPPC12: green, (biallelic; Encephalopathy, progressive, early-onset, with brain atrophy and spasticity, MIM#617669) PMID:28777934
- CPT2: green, (biallelic; CPT II deficiency, infantile 600649; CPT II deficiency, lethal neonatal 608836) PMID:35028265
- TMX2: green, (biallelic; Microcephaly; ID) PMID:31735293 PMID:31586943
- POLR3B: green, (monoallelic; ataxia, spasticity, and demyelinating neuropathy) PMID:33417887
- PPP2R5D: green, (monoallelic; Houge-Janssens syndrome 1 MIM#616355) PMID:26168268 PMID:29296277
- ARHGEF9: green, (x-linked; Epileptic encephalopathy, early infantile, 8, MIM# 300607) PMID:31942680 PMID:30048823
- DHRSX: green, (biallelic; Congenital disorder of glycosylation, type 1DD, MIM# 301133) PMID:38821050
- DNM1: green, (both monoallelic and biallelic; Developmental and epileptic encephalopathy 31A, autosomal dominant, MIM# 616346; Developmental and epileptic encephalopathy 31B, autosomal recessive, MIM# 62035) PMID:25262651 PMID:27066543
- DYRK1A (dual specificity tyrosine phosphorylation regulated kinase 1A): green, (monoallelic; Mental retardation, autosomal dominant 7, MIM# 614104; MONDO:0013578) PMID:25707398 PMID:21294719
- SEC24C: red, (biallelic; Neurodevelopmental disorder, MONDO:0700092, SEC24C-related) PMID:40131364
- MOCS1: green, (biallelic; Molybdenum cofactor deficiency A, MIM# 252150) PMID:9921896 PMID:12754701
- ST3GAL5: green, (biallelic; Salt and pepper developmental regression syndrome 609056; GM3 synthase deficiency, MONDO:0018274) PMID:23436467 PMID:22990144
- TIAM1: green, (biallelic; Neurodevelopmental disorder with language delay and seizures, MIM# 619908)
- SLC20A2: amber, (biallelic; Basal ganglia calcification, idiopathic, 1, MIM# 213600) PMID:41458256 PMID:35881308
- ZSWIM6: green, (monoallelic; Acromelic frontonasal dysostosis MIM#603671; Neurodevelopmental disorder with movement abnormalities, abnormal gait, and autistic features MIM#617865) PMID:33958584
- DOCK7: green, (biallelic; Developmental and epileptic encephalopathy 23 MIM#615859; MONDO:0014371) PMID:24814191 PMID:30771731
- WDR73: green, (biallelic; Galloway-Mowat syndrome 1 MIM#251300) PMID:25466283 PMID:26123727
- TUBG1: green, (monoallelic; Cortical dysplasia, complex, with other brain malformations 4, MIM# 615412) PMID:23603762 PMID:31086189
- POGZ: green, (monoallelic; White-Sutton syndrome MIM#616364) PMID:31136090
- CRELD1: green, (biallelic; Jeffries-Lakhani neurodevelopmental syndrome, MIM# 620771) PMID:37947183
- HNRNPU: green, (monoallelic; Developmental and epileptic encephalopathy 54 MIM# 617391) PMID:28944577 PMID:28393272
- AFG2B: green, (biallelic; Neurodevelopmental disorder with hearing loss and spasticity, MIM# 619616) PMID:34626583
- PIGC (phosphatidylinositol glycan anchor biosynthesis class C): green, (biallelic; Glycosylphosphatidylinositol biosynthesis defect 16, MIM# 617816) PMID:27694521 PMID:32707268
- KIF2A: green, (monoallelic; Cortical dysplasia, complex, with other brain malformations 3, MIM# 615411) PMID:23603762 PMID:27896282
- DCX: green, (x-linked; Lissencephaly, X-linked, MIM# 300067; Subcortical laminal heterotopia, X-linked 300067) PMID:10915612 PMID:9489699
- RAB11A: red, (monoallelic; Intellectual disability; seizures) PMID:29100083
- NOTCH3: green, (biallelic; neurodevelopmental disorder MONDO:0700092, NOTCH3-related; Cerebral arteriopathy with subcortical infarcts and leukoencephalopathy 1 - 125310) PMID:33020014 PMID:30776699
- ASPM: green, (biallelic; Primary autosomal recessive Microcephaly 5 - OMIM #608716) PMID:19770472
- LIG3: green, (biallelic; Mitochondrial DNA depletion syndrome 20 (MNGIE type), MIM# 619780) PMID:33855352
- UFSP2: green, (biallelic; Developmental and epileptic encephalopathy 106, MIM# 620028; Abnormal muscle tone) PMID:33473208
- MT-CO1 (mitochondrially encoded cytochrome c oxidase I): green, (mitochondrial; Mitochondrial respiratory chain complex deficiency, MONDO:0000066, MT-CO1-related) PMID:30743023 PMID:39460813
- CLTC: green, (monoallelic; Mental retardation, autosomal dominant 56, MIM# 617854) PMID:29100083 PMID:26822784
- CCDC22: red, (x-linked; Ritscher-Schinzel syndrome 2 MIM#300963)
- SRRM4: green, (monoallelic; Neurodevelopmental disorder, MONDO:0700092, SRRM4-related) PMID:41958152
- HEPACAM: green, (both monoallelic and biallelic (but biallelic mutations cause a more severe disease form); Megalencephalic leukoencephalopathy with subcortical cysts 2A, MIM# 613925; Megalencephalic leukoencephalopathy with subcortical cysts 2B, remitting, with or wi) PMID:21419380 PMID:21419380
- STXBP1: green, (monoallelic; Developmental and epileptic encephalopathy 4, MIM# 612164) PMID:31855252
- MED17: green, (biallelic; Microcephaly, postnatal progressive, with seizures and brain atrophy, MIM#613668) PMID:30345598
- SNX27: green, (biallelic; Damseh-Danson neurodevelopmental disorder, MIM# 621591) PMID:25894286 PMID:31721175
- DTYMK: amber, (biallelic; Neurodegeneration, childhood-onset, with progressive microcephaly (MIM# 619847))
- EXOSC3: green, (biallelic; Pontocerebellar hypoplasia, type 1B, MIM# 614678) PMID:22544365 PMID:23284067
- GNAI1: green, (monoallelic; Neurodevelopmental disorder with hypotonia, impaired speech, and behavioral abnormalities, MIM# 619854) PMID:28135719 PMID:33473207
- HEXA: green, (biallelic; GM2-gangliosidosis, several forms 272800; Tay-Sachs disease 272800) PMID:31388111
- COG7: green, (biallelic; Congenital disorder of glycosylation, type IIe , MIM#608779) PMID:15107842 PMID:17356545
- CELSR1: green, (biallelic; Neurodevelopmental disorder (MONDO:0700092), CELSR1-related) PMID:41530147 PMID:36453712
- FUT8: green, (biallelic; Congenital disorder of glycosylation with defective fucosylation, 618005) PMID:29304374
- CACNA1I: green, (monoallelic; Neurodevelopmental disorder with variable intellectual disability and speech impairment, with or without seizures (NEDISS), MIM#620114) PMID:33704440
- SV2A (synaptic vesicle glycoprotein 2A): amber, (both monoallelic and biallelic (but biallelic mutations cause a more severe disease form); Neurodevelopmental disorder, MONDO:0700092, SV2A-related; Developmental and epileptic encephalopathy 113, MIM# 620772)
- NDUFA8 (NADH:ubiquinone oxidoreductase subunit A8): amber, (biallelic; Mitochondrial complex I deficiency, nuclear type 37 - 619272; Epilepsy) PMID:32385911 PMID:33153867
- CENPF: red, (biallelic; Stromme syndrome	MIM#243605) PMID:35488810
- JKAMP (JNK1/MAPK8 associated membrane protein): green, (biallelic; Neurodevelopmental disorder with seizures and impaired intellectual and language development, MIM#	621533) PMID:41643666
- LRPPRC: green, (biallelic; Mitochondrial complex IV deficiency, nuclear type 5, (French-Canadian) (MIM#220111)) PMID:21266382 PMID:26510951
- AUTS2: red, (monoallelic; Intellectual developmental disorder, autosomal dominant 26	MIM#615834)
- CDK19: green, (monoallelic; Intellectual disability; epileptic encephalopathy) PMID:32330417
- ATP5MC3: red, (monoallelic; Dystonia, early-onset, and/or spastic paraplegia MIM#619681)
- TBX19: green, (biallelic; Adrenocorticotropic hormone deficiency - 201400) PMID:31998673
- NARS2: green, (biallelic; Combined oxidative phosphorylation deficiency 24 - MIM#616239) PMID:25385316 PMID:25807530
- MT-TS2: green, (mitochondrial; Mitochondrial disease (MONDO:0044970), MT-TS2-related) PMID:9792552 PMID:10090882
- NGLY1: green, (biallelic; Congenital disorder of deglycosylation, MIM# 615273) PMID:32259258 PMID:24651605
- SMC1A: green, (other; Epileptic encephalopathy, early infantile, 85, with or without midline brain defects, MIM# 301044) PMID:31334757 PMID:28166369
- GUF1: red, (biallelic; Epileptic encephalopathy, early infantile, 40, MIM#	617065) PMID:26486472
- MT-TY: green, (mitochondrial; Mitochondrial disease (MONDO:0044970), MT-TY-related) PMID:11071502 PMID:11756614
- TTC14: red, (biallelic; Neurodevelopmental disorder, MONDO:0700092, TTC14-related) PMID:42572047
- TRAK1: green, (biallelic; Developmental and epileptic encephalopathy 68, MIM# 618201) PMID:28940097 PMID:28364549
- STX1B: green, (monoallelic; Generalized epilepsy with febrile seizures plus, type 9, MIM# 616172) PMID:25362483 PMID:33677401
- STAG1: green, (monoallelic; Intellectual disability, autosomal dominant 47, MIM# 617635) PMID:28119487 PMID:34440290
- PPP2R2B (protein phosphatase 2 regulatory subunit Bbeta): amber, (monoallelic; Neurodevelopmental disorder MONDO:0700092, PPP2R2B-related) PMID:25356899 PMID:39565297
- KATNB1: green, (biallelic; Lissencephaly 6, with microcephaly MIM#616212)
- EIF4A2: green, (both monoallelic and biallelic; Neurodevelopmental disorder with hypotonia and speech delay, with or without seizures, MIM# 620455)
- PREX1: red, (monoallelic; Neurodevelopmental disorder (MONDO:0700092), PREX1-related) PMID:42399407 PMID:26621702
- WSB2: green, (biallelic; Luo-Agrawal neurodevelopmental syndrome, MIM# 621552)
- PDSS2 (decaprenyl diphosphate synthase subunit 2): amber, (unknown; Coenzyme Q10 deficiency, primary, 3, MIM#614652) PMID:17186472 PMID:29032433
- ACOX1: green, (both monoallelic and biallelic; Peroxisomal acyl-CoA oxidase deficiency, MIM# 264470; Mitchell syndrome, MIM# 618960) PMID:32169171 PMID:17458872
- ADAM23: amber, (biallelic; Neonatal-onset developmental and epileptic encephalopathy, MONDO:0100455, ADAM23-related)
- RNASEH2B: green, (biallelic; Aicardi-Goutieres syndrome 2, MIM# 610181) PMID:16845400 PMID:33307271
- CDKL5: green, (x-linked; Developmental and epileptic encephalopathy 2, MIM# 300672) PMID:19793311
- CLCN3: green, (both monoallelic and biallelic (but biallelic mutations cause a more severe disease form); Neurodevelopmental disorder with hypotonia and brain abnormalities, MIM# 619512; Neurodevelopmental disorder with seizures and brain abnormalities, MIM#	619517) PMID:34186028
- MT-ND3: green, (mitochondrial; Mitochondrial disease (MONDO:0044970), MT-ND3-related) PMID:1928099 PMID:14705112
- GCH1: green, (biallelic; Hyperphenylalaninemia, BH4-deficient, B, MIM# 233910) PMID:7730309
- WDR37 (WD repeat domain 37): green, (monoallelic; Neurooculocardiogenitourinary syndrome, MIM# 618652) PMID:31327508 PMID:31327508
- RAI1: green, (monoallelic; Smith-Magenis syndrome MIM#182290) PMID:36256819 PMID:11404004
- SPR: green, (biallelic; Dystonia, dopa-responsive, due to sepiapterin reductase deficiency, MIM# 612716) PMID:22522443 PMID:16650784
- PET100: green, (biallelic; Mitochondrial complex IV deficiency, nuclear type 12, MIM# 619055) PMID:24462369 PMID:25293719
- KCND3: green, (monoallelic; Spinocerebellar ataxia 19, MIM#607346) PMID:32823520
- SCYL2: green, (biallelic; Arthrogryposis multiplex congenita 4, neurogenic, with agenesis of the corpus callosum, MIM# 618766) PMID:31960134 PMID:26203146
- CACNA1A: green, (both monoallelic and biallelic; Developmental and epileptic encephalopathy 42A, MIM# 617106; Developmental and epileptic encephalopathy 42B, MIM#621692) PMID:34267336 PMID:27476654
- EIF3F: green, (biallelic; Mental retardation, autosomal recessive 67, MIM#	618295) PMID:30409806
- SLC1A2: green, (monoallelic; Developmental and epileptic encephalopathy 41, MIM# 617105) PMID:27476654 PMID:28777935
- ALG2 (ALG2 alpha-1,3/1,6-mannosyltransferase): green, (biallelic; Myasthenic syndrome, congenital, 14, with tubular aggregates, MIM# 616228; Congenital disorder of glycosylation, type Ii, MIM# 607906) PMID:28733338
- DSCAM: green, (biallelic; Neurodevelopmental disorder (MONDO:0700092), DSCAM-related) PMID:42063257 PMID:28600779
- CSNK1A1 (casein kinase 1 alpha 1): amber, (monoallelic; Infantile spasms, MONDO:0018097, CSNK1A1-related) PMID:40156289
- MOCS2: green, (biallelic; Molybdenum cofactor deficiency B MIM#252160)
- PPP1CB: amber, (monoallelic; Noonan syndrome-like disorder with loose anagen hair 2	MIM#617506) PMID:33333793 PMID:30236064
- CECR2: green, (monoallelic; Neurodevelopmental disorder, MONDO:0700092, CECR2-related; neural tube defects, susceptibility to MONDO:0020705, CECR2-related) PMID:41964217 PMID:37424722
- YEATS2: red, (monoallelic; ?Epilepsy, myoclonic, familial adult, 4 MIM#615127) PMID:31539032
- DHX16: green, (monoallelic; Neuromuscular disease and ocular or auditory anomalies with or without seizures, MIM# 618733) PMID:36211162
- CSNK2A1: green, (monoallelic; Okur-Chung neurodevelopmental syndrome, MIM# 617062) PMID:36588763
- NDUFAF4: amber, (biallelic; Mitochondrial complex I deficiency, MIM#252010) PMID:28853723 PMID:19463981
- FGFR1: green, (monoallelic; Hartsfield syndrome	(MIM#615465)) PMID:26937548 PMID:31512363
- AP2S1: green, (monoallelic; Neurodevelopmental disorder, MONDO:0700092, AP2S1-related) PMID:31981491 PMID:33057194
- SURF1: green, (biallelic; Mitochondrial complex IV deficiency, nuclear type 1, MIM# 220110) PMID:9843204 PMID:9837813
- MT-TR: green, (mitochondrial; mitochondrial disease (MONDO:0044970), MT-TR-related) PMID:15286228 PMID:17588757
- FIG4: red, (biallelic; Polymicrogyria, bilateral temporooccipital, MIM#612691) PMID:24598713
- DDC: green, (biallelic; Aromatic L-amino acid decarboxylase deficiency, MIM# 608643)
- SLC13A3: green, (biallelic; Leukoencephalopathy, acute reversible, with increased urinary alpha-ketoglutarate (MIM# 618384)) PMID:30635937 PMID:35527102
- TARS2: green, (biallelic; Combined oxidative phosphorylation deficiency 21 - 615918; Epilepsy) PMID:33153448 PMID:24827421
- TRPM7: green, (monoallelic; Familial primary hypomagnesaemia, MONDO:0018100, TRPM7-related) PMID:35561741 PMID:35712613
- PRUNE1: green, (biallelic; Neurodevelopmental disorder with microcephaly, hypotonia, and variable brain anomalies MIM#617481) PMID:26539891
- NPRL3 (NPR3 like, GATOR1 complex subunit): green, (monoallelic; Epilepsy, familial focal, with variable foci 3- MIM#617118) PMID:27173016 PMID:26285051
- COQ5: green, (biallelic; Coenzyme Q10 deficiency, primary 9, MIM#619028) PMID:29044765 PMID:37599337
- HECTD4: green, (biallelic; Neurodevelopmental disorder with seizures, spasticity, and complete or partial agenesis of the corpus callosum, MIM# 620250)
- POLG2: amber, (monoallelic; Progressive external ophthalmoplegia with mitochondrial DNA deletions, autosomal dominant 4 MIM#610131)
- VPS50: green, (biallelic; Neurodevelopmental disorder with microcephaly, seizures, and neonatal cholestasis , MIM#619685; Neonatal cholestatic liver disease) PMID:34037727 PMID:38876772
- NRROS (negative regulator of reactive oxygen species): green, (biallelic; neurodegeneration; intracranial calcification) PMID:32100099 PMID:32197075
- GFM1 (G elongation factor mitochondrial 1): green, (biallelic; Combined oxidative phosphorylation deficiency 1 MIM#609060) PMID:31680380 PMID:25852744
- LAMA2: green, (biallelic; Muscular dystrophy, congenital, merosin deficient or partially deficient, MIM#	607855; Muscular dystrophy, limb-girdle, autosomal recessive 23	, MIM#618138) PMID:33333793 PMID:34325301
- KDM5A: red, (both monoallelic and biallelic; Neurodevelopmental disorder MONDO:0700092, KDM5A-related)
- MFSD8: green, (biallelic; Ceroid lipofuscinosis, neuronal, 7 610951) PMID:30249282 PMID:30144815
- TBC1D7: red, (biallelic; Macrocephaly/megalencephaly syndrome, autosomal recessive MIM#248000) PMID:23687350 PMID:24515783
- CSNK2B: green, (monoallelic; Poirier-Bienvenu neurodevelopmental syndrome , MIM#618732) PMID:34041744 PMID:28585349
- GPSM2: amber, (biallelic; Chudley-McCullough syndrome, MIM# 604213) PMID:20602914 PMID:22578326
- RPIA: amber, (biallelic; Ribose 5-phosphate isomerase deficiency, MIM 608611) PMID:14988808 PMID:10589548
- KANSL1: green, (monoallelic; Koolen-De Vries syndrome MIM#610443)
- DHX30: green, (monoallelic; Neurodevelopmental disorder with severe motor impairment and absent language, MIM#617804) PMID:29100085
- POU3F3: amber, (monoallelic; Snijders Blok-Fisher syndrome	MIM#618604) PMID:31303265 PMID:33645921
- CHRNA4: green, (monoallelic; Epilepsy, nocturnal frontal lobe, 1, MIM# 600513) PMID:14623738 PMID:23114665
- ZFHX3: green, (biallelic; {Epilepsy, idiopathic generalized, susceptibility to}, MIM#621500) PMID:38508705
- UNC79: green, (monoallelic; Neurodevelopmental disorder (MONDO:0700092), UNC79-related)
- SV2B: red, (unknown; seizures) PMID:23617838 PMID:23937191
- PEX26: green, (biallelic; Peroxisome biogenesis disorder 7A (Zellweger), MIM#614872) PMID:34430430 PMID:28823628
- MED13L: green, (monoallelic; Impaired intellectual development and distinctive facial features with or without cardiac defects	MIM#616789) PMID:32646507 PMID:29511999
- SYNCRIP: green, (monoallelic; Neurodevelopmental disorder, MONDO:0700092, SYNCRIP-related; Global developmental delay) PMID:34157790 PMID:30504930
- WASHC4: red, (biallelic; Intellectual developmental disorder, autosomal recessive 43	MIM#615817)
- DROSHA: amber, (monoallelic; Neurodevelopmental disorder (MONDO#0700092), DROSHA-related) PMID:35405010
- SLC13A5: green, (biallelic; Developmental and epileptic encephalopathy 25, with amelogenesis imperfecta MIM#615905; MONDO:0014392) PMID:24995870 PMID:26384929
- AP1G1: green, (both monoallelic and biallelic; Usmani-Riazuddin syndrome, autosomal dominant, MIM# 619467; Usmani-Riazuddin syndrome, autosomal recessive, MIM# 619548) PMID:34102099
- CNTN2: green, (biallelic; Epilepsy, MONDO:0015653, CNTN2-related; Epilepsy, myoclonic, familial adult, 5 MIM#615400) PMID:23518707 PMID:34120799
- TSEN34: red, (biallelic; Pontocerebellar hypoplasia type 2C, MIM#612390)
- NACC1: green, (monoallelic; Neurodevelopmental disorder with epilepsy, cataracts, feeding difficulties, and delayed brain myelination - MIM#617393) PMID:28132692
- PIGG: green, (biallelic; Neurodevelopmental disorder with or without hypotonia, seizures, and cerebellar atrophy	MIM#616917) PMID:26996948
- EEFSEC: green, (biallelic; Neurodevelopmental disorder with progressive spasticity and brain abnormalities, MIM#621102) PMID:39753114
- EEF1B2: green, (biallelic; Neurodevelopmental disorder MONDO:0700092; non-syndromic ID and seizures) PMID:31845318 PMID:21937992
- MARK2 (microtubule affinity regulating kinase 2): green, (monoallelic; Intellectual developmental disorder, autosomal dominant 76, MIM# 621285)
- GABRA1: green, (monoallelic; Epileptic encephalopathy, early infantile, 19 615744; Rett syndrome) PMID:11992121 PMID:21714819
- WDFY3 (WD repeat and FYVE domain containing 3): red, (monoallelic; Microcephaly 18, primary, autosomal dominant  MIM#617520)
- PCLO: red, (biallelic; Pontocerebellar hypoplasia, type 3, MIM#608027) PMID:25832664 PMID:32122952
- AP3B2: green, (biallelic; Early-onset epileptic encephalopathy with optic atrophy, MIM#617276) PMID:27889060
- DHPS: green, (biallelic; Neurodevelopmental disorder with seizures and speech and walking impairment, MIM#618480) PMID:30661771
- WDR26: green, (monoallelic; Skraban-Deardorff syndrome MIM# 617616) PMID:28686853 PMID:33675273
- MOGS: green, (biallelic; Congenital disorder of glycosylation, type IIb, MIM# 606056) PMID:31925597 PMID:30587846
- BLOC1S1: green, (biallelic; Neurodevelopmental disorder (MONDO:0700092), BLOC1S1-related) PMID:33875846 PMID:41887224
- TRPC3: red, (monoallelic; ?Spinocerebellar ataxia 41 - 616410) PMID:32135163 PMID:25477146

Panel: Genetic Epilepsy
This panel was used by the Australian Genomics Epilepsy Flagship and is a consensus panel used and maintained by VCGS and RMH. This panel has been compared with the Genomics England Genetic Epilepsy panel and all discrepancies have been resolved, with reciprocal reviews provided to Genomics England, Feb 2020. The panel includes genes causing syndromic and metabolic conditions where epilepsy is a prominent and/or common feature. If clinical features suggestive of a metabolic or other multi-system disorder are present, we recommend also applying the other clinically relevant panels (e.g. mitochondrial). This is a consensus panel for the Gene-STEPs study (International Precision Child Health Partnership).
Parent terms: is a Neurology and neurodevelopmental disorders
